SCF complex assembly
Candida parapsilosis CDC317, Gene Ontology annotations

The aggregation, arrangement and bonding together of a set of components to form the SKP1-Cullin/Cdc53-F-box protein ubiquitin ligase (SCF) complex.

Identifier: GO:0010265
Parent terms: is a protein-containing complex assembly
Aspect: biological process
Evidence codes: IEA electronic annotation

Genes annotated directly (1):
- TIP120 (Tip120p): acts upstream of or within, IEA
